CVT-6883
Homo sapiens, DGIdb

Targets (10):
- ADORA1 (adenosine A1 receptor): inhibitor; GuideToPharmacology
- ADORA2A (adenosine A2a receptor): inhibitor; GuideToPharmacology
- ADORA2B (adenosine A2b receptor): inhibitor; ChEMBL, GuideToPharmacology, TTD, TdgClinicalTrial
- ADORA3 (adenosine A3 receptor): inhibitor; GuideToPharmacology
- CDK2 (cyclin dependent kinase 2): DTC
- CSNK1G3 (casein kinase 1 gamma 3): DTC
- IRAK1 (interleukin 1 receptor associated kinase 1): DTC
- PLK3 (polo like kinase 3): DTC
- PLK4 (polo like kinase 4): DTC
- RPS6KA3 (ribosomal protein S6 kinase A3): DTC
